Organism: Homo sapiens
Source: miEAA, miRTarBase mature

microRNAs (2):
hsa-miR-136-5p hsa-miR-335-5p

microRNA set: ABCC8
